AP-2 adaptor complex
Mus musculus, Gene Ontology annotations

A heterotetrameric AP-type membrane coat adaptor complex that consists of alpha, beta2, mu2 and sigma2 subunits, and links clathrin to the membrane surface of a vesicle, and the cargo receptors during receptor/clathrin mediated endocytosis. Vesicles with AP-2-containing coats are normally found primarily near the plasma membrane, on endocytic vesicles. In at least humans, the AP-2 complex can be heterogeneric due to the existence of multiple subunit isoforms encoded by different alpha genes (alphaA and alphaC).

Identifier: GO:0030122
Synonyms: HA2; HA2 clathrin adaptor
Parent terms: is a clathrin adaptor complex; is a plasma membrane protein complex; part of clathrin coat of endocytic vesicle; part of clathrin coat of coated pit
Aspect: cellular component
Evidence codes: IBA biological aspect of ancestor; IC inferred by curator; IDA direct assay; IEA electronic annotation; ISO sequence orthology; NAS non-traceable author statement

Genes annotated directly (13):
- Ap2a1 (adaptor-related protein complex 2, alpha 1 subunit): part of, NAS PMID:12086608; IDA PMID:23676497; IEA; IBA; 1 more
- Ap2a2 (adaptor-related protein complex 2, alpha 2 subunit): part of, NAS PMID:12086608; IDA PMID:23676497; IEA; IBA; 1 more
- Ap2b1 (adaptor-related protein complex 2, beta 1 subunit): part of, NAS PMID:12086608; IDA PMID:23676497; IBA; IEA; 1 more
- Ap2m1 (adaptor-related protein complex 2, mu 1 subunit): part of, NAS PMID:12086608; IDA PMID:23676497; IBA; ISO; 1 more
- Ap2s1 (adaptor-related protein complex 2, sigma 1 subunit): part of, IDA PMID:12086608; NAS PMID:12086608; IEA; ISO
- Btbd8 (BTB domain containing 8): colocalizes with, IEA
- Eps15 (EGFR pathway substrate 15): part of, IDA PMID:17626015
- Sgip1 (SH3-domain GRB2-like (endophilin) interacting protein 1): part of, IDA PMID:17626015
- Slc18a3 (solute carrier family 18 (vesicular monoamine), member 3): part of, IBA; ISO
- Snap91 (synaptosomal-associated protein 91): part of, IC PMID:10428863
- Ston1 (stonin 1): part of, IBA
- Ston2 (stonin 2): part of, IBA
- Tbc1d5 (TBC1 domain family, member 5): colocalizes with, IEA; ISO
